# spastic ataxia 1

Organism: Homo sapiens
Source: Rat Genome Database disease ontology annotations
Evidence codes: EXP inferred from experiment; IAGP association of genotype and phenotype

A spastic ataxia characterized by early-onset cerebellar ataxia, spasticity, pyramidal syndrome and peripheral neuropathy, has material basis in autosomal dominant inheritance of heterozygous mutation in the VAMP1 gene on chromosome 12p13.

Genes annotated directly (1):
- VAMP1 (vesicle associated membrane protein 1): EXP from CTD; IAGP from OMIM

Identifier: DOID:0050772
Synonyms: spastic ataxia 1, autosomal dominant; SPAX1
Parent terms: is a autosomal dominant disease; is a spastic ataxia; is a hereditary spastic paraplegia
